# Blood-plasmablast

Organism: Homo sapiens
Source: Enrichr library Tabula Sapiens
Set type: marker genes of a cell type
Resource: https://tabula-sapiens-portal.ds.czbiohub.org/

Genes (100):
ACTG1, B2M, CALR, CYBA, EEF1A1, EIF1, FAU, FTL, GAPDH, H4C3, HLA-A, HLA-B, HLA-C, HMGB1, HSP90B1, JCHAIN, MT-ATP6, MT-CO1, MT-CO2, MT-CO3, MT-CYB, MT-ND1, MT-ND2, MT-ND3, MT-ND4,
MZB1, NACA, NPM1, PPIB, PTMA, RACK1, RPL10A, RPL11, RPL12, RPL13A, RPL14, RPL15, RPL18, RPL18A, RPL19, RPL21, RPL23A, RPL26, RPL27, RPL27A, RPL28, RPL29, RPL3, RPL30, RPL32,
RPL34, RPL35, RPL35A, RPL36, RPL37, RPL37A, RPL39, RPL4, RPL41, RPL5, RPL6, RPL7A, RPL8, RPL9, RPLP0, RPLP1, RPLP2, RPS11, RPS13, RPS14, RPS15, RPS15A, RPS16, RPS18, RPS19,
RPS2, RPS21, RPS23, RPS24, RPS25, RPS26, RPS27, RPS27A, RPS28, RPS29, RPS3, RPS3A, RPS4X, RPS5, RPS6, RPS7, RPS8, RPS9, RPSA, SUB1, TMSB10, TMSB4X, TPT1, UBA52, VIM
